regulation of phospholipase c activity
Homo sapiens, Harmonizome dataset GO Biological Process Annotations 2015

Any process that modulates the frequency, rate or extent of phospholipase C activity. (Gene Ontology, GO_1900274)

Link: http://amigo.geneontology.org/amigo/term/GO:1900274
Set type: biological process

Genes (66):
ABL1, ABL2, ADCY1, ADCY2, ADCY3, ADCY4, ADCY5, ADCY6, ADCY7, ADCY8, ADCY9, ADCYAP1R1, ADRA1A, AGT, ANG, AVPR1A, AVPR1B, BICD1, C5AR1, CAMK4, CREB1, EDNRA, EGFR, ESR1, FGF2,
FGFR1, FLT1, GNA15, GNAQ, GPR55, GRK2, HTR2A, HTR2B, ITK, ITPR1, ITPR2, ITPR3, KIT, LPAR1, LPAR2, MS4A2, NGF, NMUR1, NTRK1, PDE1A, PDE1B, PDE1C, PDGFRA, PDGFRB, PLCB2,
PLCG1, PRKACA, PRKACB, PRKACG, PRKAR1A, PRKAR1B, PRKAR2A, PRKAR2B, PRKCA, PRKCD, PRKCE, PRKCG, RASGRP4, S1PR4, SELE, TXK
